# RP11-252I14.2

Organism: Homo sapiens
Source: miEAA, NPInter precursor

microRNAs (3):
hsa-mir-150 hsa-mir-181c hsa-mir-181d
